Organism: Homo sapiens
Source: Enrichr library GTEx Tissues V8 2023
Set type: genes expressed above or below average in a tissue or tissue sample
Resource: https://gtexportal.org/home/

Up-regulated or higher (100):
ALPK3, AMPD3, ANKRD23, ASB12, ASB2, ASB8, BEST3, BIN1, BTBD1, CACNG6, CAND2, CAP2, CHMP1B, CHRNB1, CKM, CLIP1, CMYA5, COQ8A, CSDE1, CYB5R1, DCAF6, DUSP13B, EGLN1, EYA4, FBXO32,
FEM1A, FHL3, GMPR, HDAC4, HECTD1, IDI2, IP6K3, JPH1, JSRP1, KCNA7, KCNJ11, KEAP1, KLHL30, KLHL41, LBX1, LINGO4, LPIN1, LRRC2, MAPK12, MKNK2, MRLN, MYBPC1, MYO18A, MYO18B, MYPN,
NEB, NEDD4, NFE2L1, NRAP, OBSCN, OPTN, OSBPL11, P2RX6, PCNT, PFKM, PGPEP1L, PHKA1, PITX3, POPDC3, PROB1, PYGM, RAD23A, RAPSN, RNF123, RPUSD4, RYR1, SCN4A, SIX4, SLC16A10, SLC22A5,
SLC29A2, SMTNL1, SMTNL2, SPTB, STAC3, SYPL2, TBX15, TMEM233, TMOD4, TNNT1, TPM3, TRDN, TRIM54, TRIM63, TRIM72, TTN, UBAC1, UBR3, UCP3, USO1, USP13, USP54, UTP11, YBX3, ZNF106

Gene set: Muscle - Skeletal Female 40-49
